# virulence: increased

Organism: Nakaseomyces glabratus CBS 138
Source: Candida Genome Database phenotype annotations

The ability to cause disease in another organism.

Genes whose perturbation gives this phenotype (14):
- BRE1 (E3 ubiquitin-protein ligase BRE1): null, haploid, classical genetics, complete mortality by day 10 PI PMID:40850399
- YFH1 (ferroxidase): null, haploid, classical genetics, higher survival in mouse liver PMID:24987864
- SNF3 (glucose sensor): null, haploid, classical genetics PMID:36633405
- ADA2 (chromatin-binding transcription regulator ADA2): null, homozygous diploid, classical genetics PMID:29311082
- ACE2 (DNA-binding transcription factor ACE2): null, haploid, classical genetics PMID:16926418; null, haploid, classical genetics PMID:15075283
- FRE6: null, haploid, classical genetics, higher survival in mouse liver PMID:24987864
- PDR1 (drug-responsive transcription factor PDR1): activation, haploid, classical genetics PMID:27303714; gain of function, haploid, classical genetics, increased kidney, liver and spleen fungal burden; pdr1 null mutant displays normal fungal burden PMID:19148266
- RAD6 (E2 ubiquitin-conjugating protein RAD6): null, haploid, classical genetics, complete mortality by day 10 PI PMID:40850399
- ANP1 (Anp1p): null, haploid, classical genetics PMID:23720756
- MNN2 (alpha-1,2-mannosyltransferase MNN2): null, haploid, classical genetics PMID:23720756
- CHS1 (chitin synthase I): null, haploid, classical genetics PMID:25356907
- INO80 (chromatin-remodeling ATPase INO80): null, haploid, classical genetics, 7-fold higher fungal load in kidney PMID:38632999
- CAN1: null, haploid, classical genetics, mutant causes increased damage to macrophage cell line RAW264.7 ex vivo PMID:38903792; null, haploid, classical genetics PMID:38903792
- MNN10 (alpha-1,6-mannosyltransferase): null, haploid, classical genetics, G. mellonella larvae infected with mnn10Δ cells rapidly melanize and survive at lower rates PMID:40233931
